# hsa-miR-126-5p

Organism: Homo sapiens
Source: ENCORI (starBase), predicted sites supported by Argonaute CLIP-seq

Targets (775):
ABCA1, ABCD3, ABCE1, ABHD18, AC027644.4, AC093884.1, AC116366.1, AC244197.3, ACTR1B, ADAMTS4, ADAMTS6, ADCYAP1, ADGRF5, ADO, AEBP2, AGPS, AHCTF1, AJAP1, AK4, ALG11, ANGEL2, ANKIB1, ANO5, ANTXR1, ANXA7,
AP001273.2, AP1AR, AP1G1, AP1S3, AP3B1, APPBP2, ARHGAP18, ARHGAP20, ARHGAP28, ARID1A, ARID2, ARK2N, ARL13B, ARL4C, ARL5A, ARMCX2, ARMCX3, ARNT, ARPC3, ARSK, ASPH, ASTN1, ASXL2, ATAD2, ATG12,
ATL3, ATMIN, ATP2B1, ATP6V1A, ATXN1L, ATXN3, ATXN7, AZIN1, B2M, B4GALT4, BACH1, BAG3, BAIAP2L1, BCAP29, BCAR3, BCL11B, BCL2L2, BCLAF1, BEND3, BICC1, BICD2, BKGD, BLTP3B, BLZF1, BNC2,
BPNT2, BRWD3, BTBD3, BTF3L4, BTLA, BZW1, C11orf87, C18orf32, C21orf91, C2orf69, C4orf46, C5orf24, CACNB4, CADM2, CALD1, CAMK2A, CAMTA1, CANX, CARNMT1, CASK, CASP3, CAVIN2, CBFB, CCDC50, CCDC68,
CCDC88A, CCNT2, CCNYL1, CCPG1, CCSER2, CD2AP, CD44, CDCA7, CDIN1, CDK12, CDK13, CDK19, CDK6, CELF2, CEMIP2, CEP97, CEPT1, CHAMP1, CHD1L, CHD7, CHD9, CHEK1, CHL1, CHM, CHMP5,
CHUK, CILK1, CLASP1, CLCC1, CLCN3, CLDN12, CLOCK, CNOT4, CNTN1, COBLL1, COL12A1, COL1A1, COLEC12, COMMD10, COMMD2, COQ9, CORO2A, CPD, CPEB2, CPEB4, CPNE8, CREB1, CREB5, CREBBP, CRKL,
CRY1, CSF1, CSMD1, CSNK1G3, CSRNP3, CTDSPL2, CUL2, CUL3, DAB2IP, DBNDD2, DCK, DCP2, DCTN4, DCUN1D3, DDIAS, DENND1B, DHFR, DHX33, DICER1, DIMT1, DLAT, DLG1, DLL4, DMXL1, DNAJB4,
DNM1L, DPPA4, DST, DTL, DUS4L-BCAP29, DVL3, DYNLT3, DYRK2, E2F6, E2F7, EEIG2, EFCAB7, EFR3A, EGFR, EIF2A, EIF2AK2, EIF3J, EIF4A2, ELK4, EMCN, ENOX2, ENPP5, EOGT, EPHA3, EPHA7,
ERBIN, ERGIC2, ERLEC1, ERLIN1, ERMN, ERO1A, ETFRF1, ETV1, EVX2, EXOC5, EXT1, EZH2, F2RL1, FAF1, FAM135A, FAM13B, FAM168A, FAM199X, FAM3C, FAM76B, FAM8A1, FAR1, FAS, FBN2, FBXO3,
FCHSD2, FGG, FIGN, FLRT2, FMN2, FNDC3A, FNDC3B, FNIP1, FOXN3, FPGT, FSD1L, FZD3, FZD6, G3BP1, GAB1, GABRA4, GABRB2, GALNT4, GARRE1, GASK1B, GATA3, GCLM, GFPT1, GINS1, GJC1,
GLCCI1, GLIPR1, GLS, GLUD1, GNAQ, GOLIM4, GPATCH2L, GPBP1, GPBP1L1, GPM6B, GPR137B, GPR180, GRB2, GRIA2, GRIA4, GRIK2, GSK3B, GSKIP, GSPT1, GTF2A1, GUCY1A2, GULP1, GXYLT1, HDAC4, HEATR1,
HEATR5B, HECA, HECTD2, HELZ, HERC4, HHIP, HIF1A, HIPK2, HIPK3, HIVEP2, HLF, HLTF, HMGCS1, HMGXB4, HNRNPA1, HNRNPLL, HOMER1, HOXA13, HOXB2, HOXB6, HOXC8, HP1BP3, HS3ST3B1, HSPA4L, IDS,
IFNAR1, IGF1R, IKZF2, IL1RAP, INO80D, INPP5D, IREB2, IRF2BP2, ITCH, ITGB1BP1, ITM2B, ITPRIPL2, JARID2, JCHAIN, JMJD1C, KBTBD6, KCNB1, KCNJ2, KCTD3, KIF3A, KIFAP3, KLF12, KLHDC10, KLHL24, KMT2A,
KPNA4, KPNA5, KRABD5, KRAS, LAMTOR3, LATS1, LCLAT1, LDB2, LGALSL, LIMCH1, LIMS1, LINGO1, LMBRD2, LONRF2, LPP, LRCH2, LRP1, LRP6, LTN1, LUC7L2, LUZP2, LYPLA1, MACIR, MAN1A1, MANEA,
MAP3K2, MAP3K20, MAP3K21, MAP3K7, MAPK10, MAPK1IP1L, MAPK9, MARCKS, MAT2B, MATN3, MATR3, MBOAT1, MBOAT2, MBTD1, MCM3AP, MDH1, MDM4, MED13L, MED17, MEF2D, MFAP4, MIA2, MIB1, MIER1, MIER3,
MINDY2, MITF, MKLN1, MMS22L, MOB1B, MOB3B, MOB4, MPP7, MRPL42, MS4A1, MSANTD4, MTCH2, MTDH, MYBL1, MYD88, MYEF2, MYSM1, N4BP2, NAA30, NAA50, NABP1, NACC2, NCAM2, NCOA1, NCOA2,
NCOA7, NCR3LG1, NDFIP1, NDUFAF3, NDUFS1, NEGR1, NETO2, NF1, NFAT5, NFIA, NFIB, NFYA, NHLRC2, NHSL1, NIBAN1, NIPA2, NLK, NOVA1, NPAS2, NR1D2, NR2F1, NR3C1, NUDT12, NUS1, ODR4,
ONECUT2, OSBPL11, OSBPL8, OSMR, OTUD4, OXSR1, PAK2, PALLD, PANK3, PANX1, PAPPA, PAQR3, PARP12, PAWR, PAX9, PCGF5, PCNX1, PDE10A, PDE3A, PDGFRA, PDLIM5, PDS5B, PDZD2, PDZD8, PEG10,
PELI2, PEX5L, PFN2, PGM2, PGM3, PHF23, PHLPP1, PHLPP2, PHTF2, PI15, PIGK, PIK3C2A, PIKFYVE, PIP4K2A, PIP4P2, PKIA, PLAG1, PLCB1, PLCXD3, PLEKHB2, PLOD2, PLSCR4, PM20D2, PMP2, PNN,
PNPLA8, PNRC1, POC1B-GALNT4, POFUT1, POLK, POLR2K, POU2F1, PPAT, PPM1B, PPP1CB, PPP1R15B, PPP4R2, PPP6R3, PRDM1, PREX2, PRKAA2, PRKACB, PRKCE, PRKX, PROCR, PRRC2C, PRUNE2, PTAR1, PTBP3, PTEN,
PTGR3, PTPN11, PTPN12, PTPN4, PTPRB, PTPRD, PURB, QKI, RAB11FIP2, RAB2A, RAB30, RAB8B, RAB9A, RABGEF1, RAD21, RAD50, RALGPS1, RAPGEF2, RAPGEF6, RASA2, RASAL2, RBBP6, RBM12B, RBM26, RCBTB1,
RCOR1, RECK, REEP5, RELCH, REV3L, RFTN2, RFX3, RFX4, RFX7, RGS4, RGS5, RHOBTB3, RIMOC1, RNF103, RNF19A, RNF217, RNF41, RO60, ROCK1, ROCK2, RORA, RP2, RPL17-C18orf32, RPRD1A, RPS6KA3,
RSBN1, RTKN2, SAMD4A, SAMSN1, SASS6, SC5D, SCD, SCN3A, SCRN1, SDC2, SDE2, SEC61A1, SEC62, SELENOI, SELENOT, SEMA6D, SEMA7A, SEPTIN7, SESN3, SESTD1, SGCB, SGPP1, SGTB, SH3BGRL2, SHH,
SHISAL1, SIX4, SKAP2, SKIC3, SLAIN2, SLC12A2, SLC1A1, SLC1A2, SLC25A24, SLC25A30, SLC25A37, SLC26A2, SLC2A13, SLC30A4, SLC35A5, SLC35F5, SLC35G1, SLC38A2, SLC4A7, SLC5A3, SLC7A2, SLFN5, SMAD4, SMARCC1, SMIM26,
SNX10, SNX18, SOCS3, SOCS4, SOCS6, SOD2, SOS1, SOX5, SOX6, SP1, SPAG9, SPAST, SPATS2L, SPIN4, SPOPL, SPRED1, SPRY4, SREK1, SREK1IP1, SRFBP1, SRSF10, SRSF12, SSBP2, SSX2IP, ST13,
STAM2, STARD4, STEAP2, STK17B, STK24, STOX2, STRN, STRN3, STXBP4, STYX, SYS1-DBNDD2, SYT14, TBC1D15, TBC1D20, TBR1, TCEA1, TCF12, TCIM, TDG, TENT4B, TENT5A, TERF2, TET1, TET2, TFPI,
TFPI2, TGFBR1, TMCC1, TMED2, TMED5, TMED7, TMEM123, TMEM237, TMEM248, TMEM33, TMEM39A, TMEM41B, TMEM50A, TMEM65, TMEM70, TMOD2, TMPO, TMX3, TNFAIP2, TNFSF4, TNKS2, TNRC6A, TOB1, TOP1, TOR1AIP2,
TRAF3, TRAF6, TRAM1, TRIM33, TRIM8, TRPS1, TSC22D2, TSC22D4, TSHZ1, TSNAX, TTC7B, TTLL7, TVP23C, TWF1, UACA, UAP1, UBE2G1, UBE2H, UBE2K, UBE2V2, UBE2W, UBN2, UBR1, UBTD2, UBXN7,
UGT8, USF3, USP10, USP12, USP14, USP45, USP46, USP9X, UTP14C, UTRN, VAPA, VEZF1, VGLL3, VMA21, VPS13A, VPS13C, VSTM2B, WAPL, WASHC4, WDR35, WDR48, WEE1, XIAP, XIRP2, XRN1,
YAP1, YES1, YIPF4, YTHDC1, YWHAZ, ZBTB1, ZBTB10, ZBTB2, ZBTB21, ZBTB38, ZBTB6, ZBTB7B, ZC3H13, ZC3H6, ZDBF2, ZDHHC17, ZDHHC21, ZFC3H1, ZFHX4, ZFP14, ZFR, ZFX, ZMYM6, ZNF107, ZNF148,
ZNF207, ZNF208, ZNF254, ZNF26, ZNF273, ZNF326, ZNF33A, ZNF37A, ZNF451, ZNF536, ZNF566, ZNF567, ZNF615, ZNF624, ZNF695, ZNF697, ZNF703, ZNF738, ZNF770, ZNF776, ZNF800, ZNF81, ZRANB2, ZXDA, ZZZ3
